dopaminergic neuron differentiation (GO:0071542)
Homo sapiens, miEAA, GO Annotations indirect mature

microRNAs (304):
hsa-miR-9-5p, hsa-miR-221-3p, hsa-miR-940, hsa-miR-7150, hsa-miR-1247-3p, hsa-miR-718, hsa-miR-20a-5p, hsa-miR-101-3p, hsa-miR-1471, hsa-miR-6890-3p, hsa-miR-504-5p, hsa-miR-297, hsa-miR-34a-5p, hsa-miR-1185-1-3p, hsa-miR-6716-5p, hsa-miR-660-3p, hsa-miR-30d-5p, hsa-miR-1248, hsa-miR-7109-3p, hsa-miR-6867-5p, hsa-miR-122-5p, hsa-miR-497-5p, hsa-miR-98-3p, hsa-miR-6818-5p, hsa-miR-34a-3p,
hsa-miR-5692b, hsa-miR-3167, hsa-miR-29a-3p, hsa-miR-125b-1-3p, hsa-miR-4716-3p, hsa-miR-2276-3p, hsa-miR-4512, hsa-miR-6756-5p, hsa-miR-7-5p, hsa-miR-6870-3p, hsa-miR-329-3p, hsa-miR-330-3p, hsa-miR-7158-5p, hsa-miR-4483, hsa-miR-21-5p, hsa-miR-4263, hsa-miR-26a-5p, hsa-miR-92a-3p, hsa-miR-6888-3p, hsa-miR-7-2-3p, hsa-miR-129-5p, hsa-miR-93-5p, hsa-miR-4698, hsa-miR-548e-5p, hsa-miR-3924,
hsa-miR-29c-3p, hsa-miR-107, hsa-miR-299-3p, hsa-miR-181a-5p, hsa-let-7f-1-3p, hsa-miR-6807-5p, hsa-miR-4672, hsa-miR-5682, hsa-miR-431-3p, hsa-miR-3662, hsa-miR-8064, hsa-miR-23a-3p, hsa-miR-381-3p, hsa-miR-30c-5p, hsa-miR-4666a-3p, hsa-miR-125a-3p, hsa-miR-6891-5p, hsa-miR-3180-3p, hsa-miR-374b-3p, hsa-miR-1224-3p, hsa-miR-575, hsa-miR-342-3p, hsa-miR-6793-5p, hsa-miR-223-5p, hsa-miR-3173-3p,
hsa-miR-4278, hsa-miR-6736-3p, hsa-miR-205-3p, hsa-miR-8072, hsa-miR-296-5p, hsa-miR-9-3p, hsa-miR-125a-5p, hsa-miR-1-5p, hsa-miR-4676-5p, hsa-miR-190a-3p, hsa-miR-4789-5p, hsa-miR-16-5p, hsa-miR-324-3p, hsa-miR-1293, hsa-miR-95-5p, hsa-miR-4428, hsa-miR-195-5p, hsa-miR-3156-3p, hsa-miR-181d-5p, hsa-miR-7-1-3p, hsa-miR-4297, hsa-miR-4313, hsa-miR-205-5p, hsa-miR-29b-3p, hsa-miR-1260b,
hsa-miR-302d-3p, hsa-miR-373-3p, hsa-miR-6759-5p, hsa-miR-181b-5p, hsa-miR-567, hsa-miR-3126-5p, hsa-miR-378a-3p, hsa-miR-383-5p, hsa-miR-145-5p, hsa-miR-6887-3p, hsa-miR-4743-3p, hsa-miR-106b-5p, hsa-miR-4524b-5p, hsa-miR-576-5p, hsa-miR-134-5p, hsa-miR-6734-3p, hsa-miR-34b-3p, hsa-miR-423-3p, hsa-miR-580-5p, hsa-miR-1-3p, hsa-miR-7973, hsa-let-7a-5p, hsa-miR-6781-5p, hsa-miR-1292-3p, hsa-miR-6871-3p,
hsa-miR-6875-5p, hsa-miR-200a-3p, hsa-miR-520h, hsa-miR-5193, hsa-miR-670-5p, hsa-miR-6873-5p, hsa-miR-6766-5p, hsa-miR-150-5p, hsa-miR-3936, hsa-miR-7114-3p, hsa-miR-625-5p, hsa-miR-4668-5p, hsa-miR-106a-5p, hsa-miR-628-3p, hsa-miR-495-3p, hsa-miR-6882-3p, hsa-miR-595, hsa-miR-6778-3p, hsa-miR-186-5p, hsa-miR-15a-5p, hsa-miR-126-3p, hsa-miR-4272, hsa-miR-3918, hsa-miR-568, hsa-miR-3148,
hsa-miR-374b-5p, hsa-miR-30a-5p, hsa-miR-3163, hsa-miR-4310, hsa-miR-7108-3p, hsa-miR-543, hsa-miR-185-5p, hsa-miR-3064-3p, hsa-miR-15b-5p, hsa-miR-187-3p, hsa-miR-363-5p, hsa-miR-876-5p, hsa-miR-30b-5p, hsa-miR-450a-1-3p, hsa-miR-183-5p, hsa-miR-4467, hsa-miR-16-1-3p, hsa-miR-3617-3p, hsa-miR-6787-3p, hsa-miR-1260a, hsa-miR-5591-3p, hsa-miR-758-5p, hsa-miR-5694, hsa-miR-603, hsa-miR-496,
hsa-let-7b-3p, hsa-miR-362-3p, hsa-miR-101-5p, hsa-miR-8063, hsa-miR-1237-3p, hsa-miR-3646, hsa-miR-199a-5p, hsa-miR-6069, hsa-miR-548at-5p, hsa-miR-181c-5p, hsa-miR-6835-3p, hsa-miR-374a-5p, hsa-miR-200c-3p, hsa-miR-4497, hsa-miR-1290, hsa-miR-6794-5p, hsa-miR-6769a-5p, hsa-miR-20b-5p, hsa-miR-6873-3p, hsa-miR-3124-3p, hsa-miR-133b, hsa-miR-3158-5p, hsa-miR-598-5p, hsa-miR-5692a, hsa-miR-218-2-3p,
hsa-miR-5692c, hsa-miR-124-3p, hsa-miR-26b-5p, hsa-miR-133a-3p, hsa-miR-147a, hsa-miR-423-5p, hsa-miR-5571-5p, hsa-miR-514b-3p, hsa-miR-3941, hsa-miR-4262, hsa-miR-200b-3p, hsa-miR-3196, hsa-miR-584-5p, hsa-miR-4736, hsa-miR-128-2-5p, hsa-miR-7157-5p, hsa-miR-369-3p, hsa-miR-4715-3p, hsa-miR-6745, hsa-miR-1180-5p, hsa-miR-5688, hsa-miR-6844, hsa-miR-4779, hsa-miR-188-3p, hsa-miR-466,
hsa-miR-5011-5p, hsa-miR-6782-5p, hsa-miR-4719, hsa-miR-199a-3p, hsa-miR-503-5p, hsa-miR-514a-3p, hsa-let-7a-3p, hsa-miR-4735-5p, hsa-miR-1252-3p, hsa-miR-6769b-5p, hsa-miR-6805-5p, hsa-miR-139-3p, hsa-miR-8485, hsa-miR-4524a-5p, hsa-miR-4999-3p, hsa-miR-3960, hsa-miR-6816-5p, hsa-miR-548t-5p, hsa-miR-6732-5p, hsa-miR-3184-5p, hsa-miR-3120-5p, hsa-miR-5092, hsa-miR-646, hsa-miR-424-5p, hsa-miR-4746-3p,
hsa-miR-3180, hsa-miR-192-5p, hsa-miR-140-5p, hsa-miR-202-3p, hsa-miR-4753-3p, hsa-miR-520g-3p, hsa-miR-300, hsa-miR-451b, hsa-miR-1304-3p, hsa-miR-4485-5p, hsa-miR-4252, hsa-miR-130b-5p, hsa-miR-126-5p, hsa-miR-141-5p, hsa-miR-3678-3p, hsa-miR-335-5p, hsa-miR-3182, hsa-miR-30e-5p, hsa-miR-548c-3p, hsa-miR-548az-5p, hsa-miR-3675-3p, hsa-miR-6838-5p, hsa-miR-203a-3p, hsa-miR-320a-3p, hsa-miR-624-3p,
hsa-miR-4763-3p, hsa-miR-429, hsa-miR-4781-3p, hsa-miR-217-5p, hsa-miR-1207-5p, hsa-miR-17-5p, hsa-miR-206, hsa-miR-361-5p, hsa-miR-1913, hsa-miR-6868-3p, hsa-miR-410-3p, hsa-miR-614, hsa-miR-5581-5p, hsa-miR-520f-5p, hsa-miR-2467-3p, hsa-miR-6833-3p, hsa-miR-1281, hsa-miR-19a-3p, hsa-miR-6746-5p, hsa-miR-372-3p, hsa-miR-1277-5p, hsa-miR-942-3p, hsa-miR-4768-5p, hsa-miR-3926, hsa-miR-128-1-5p,
hsa-miR-1185-2-3p, hsa-miR-6748-5p, hsa-miR-215-5p, hsa-miR-377-3p
